Disease: autosomal dominant primary microcephaly 27
Species: Mus musculus
Database: Alliance of Genome Resources disease annotations
Description: A primary microcephaly that is characterized by small head circumference apparent in early childhood and associated with global developmental delay manifest as delayed walking, inability to walk, impaired intellectual development, and poor or absent speech and that has material basis in heterozygous mutation in the LMNB2 gene on chromosome 19p13.
Identifier: DOID:0051038
Synonyms: MCPH27
Parent terms: is a autosomal dominant primary microcephaly
Evidence codes: IEA electronic annotation

Associated genes (1):
- Lmnb2 (lamin B2): implicated via orthology, IEA based on LMNB2 (Hsa)
